Organism: Danio rerio
Source: ZFIN single-gene phenotypes, by affected structure or process
Aspect: biological process

Genes whose perturbation gives this phenotype (59):
- unm_t31428: (quality) unm_t31428<t31428> (TU) ZDB-PUB-060606-1
- unm_t31228: (quality) unm_t31228<t31228> (TU) ZDB-PUB-060606-1
- unm_t31200: (quality) unm_t31200<t31200> (TU) ZDB-PUB-060606-1
- lhfpl5a (LHFPL tetraspan subfamily member 5a): (disrupted) lhfpl5a<tm290d/tm290d> ZDB-PUB-210216-10
- bag3 (BAG cochaperone 3): (decreased magnitude) bag3<ulm104/+> + MO2-bag3 ZDB-PUB-201103-18; (decreased magnitude) WT + MO2-bag3 ZDB-PUB-201103-18
- unm_t31278: (quality) unm_t31278<t31278> (TU) ZDB-PUB-060606-1
- unm_t31270: (quality) unm_t31270<t31270> (TU) ZDB-PUB-060606-1
- pkd2l1 (polycystic kidney disease 2-like 1): (decreased process quality) pkd2l1<icm02/icm02> ZDB-PUB-160805-7
- unm_t31408: (quality) unm_t31408<t31408> (TU) ZDB-PUB-060606-1
- unm_t31363: (quality) unm_t31363<t31363> (TU) ZDB-PUB-060606-1
- unm_t31365: (quality) unm_t31365<t31365> (TU) ZDB-PUB-060606-1
- unm_t31281: (quality) unm_t31281<t31281> (TU) ZDB-PUB-060606-1
- unm_t31322: (quality) unm_t31322<t31322> (TU) ZDB-PUB-060606-1
- unm_t31207: (quality) unm_t31207<t31207> (TU) ZDB-PUB-060606-1
- unm_t31283: (quality) unm_t31283<t31283> (TU) ZDB-PUB-060606-1
- unm_t31507: (quality) unm_t31507<t31507> (TU) ZDB-PUB-060606-1
- unm_t31321: (quality) unm_t31321<t31321> (TU) ZDB-PUB-060606-1
- unm_t31219: (quality) unm_t31219<t31219> (TU) ZDB-PUB-060606-1
- unm_t31325: (quality) unm_t31325<t31325> (TU) ZDB-PUB-060606-1
- synj1 (synaptojanin 1): (disrupted) synj1<tQ296X/tQ296X> ZDB-PUB-210216-10
- unm_t31276: (quality) unm_t31276<t31276> (TU) ZDB-PUB-060606-1
- unm_t31362: (quality) unm_t31362<t31362> (TU) ZDB-PUB-060606-1
- unm_t31364: (quality) unm_t31364<t31364> (TU) ZDB-PUB-060606-1
- unm_t31210: (quality) unm_t31210<t31210> (TU) ZDB-PUB-060606-1
- unm_t31404: (quality) unm_t31404<t31404> (TU) ZDB-PUB-060606-1
- unm_t31232: (quality) unm_t31232<t31232> (TU) ZDB-PUB-060606-1
- unm_t31510: (quality) unm_t31510<t31510> (TU) ZDB-PUB-060606-1
- unm_t31506: (quality) unm_t31506<t31506> (TU) ZDB-PUB-060606-1
- unm_t31478: (quality) unm_t31478<t31478> (TU) ZDB-PUB-060606-1
- kif5aa (kinesin family member 5A, a): (decreased process quality) kif5aa<sa7168/sa7168> ZDB-PUB-141031-8
- unm_t31429: (quality) unm_t31429<t31429> (TU) ZDB-PUB-060606-1
- get1 (guided entry of tail-anchored proteins factor 1): (decreased occurrence) get1<hi1482Tg/hi1482Tg> ZDB-PUB-151125-15
- unm_t31479: (quality) unm_t31479<t31479> (TU) ZDB-PUB-060606-1
- unm_t31509: (quality) unm_t31509<t31509> (TU) ZDB-PUB-060606-1
- unm_t31263: (quality) unm_t31263<t31263> (TU) ZDB-PUB-060606-1
- unm_t31319: (quality) unm_t31319<t31319> (TU) ZDB-PUB-060606-1
- unm_t31269: (quality) unm_t31269<t31269> (TU) ZDB-PUB-060606-1
- unm_t31320: (quality) unm_t31320<t31320> (TU) ZDB-PUB-060606-1
- unm_t31227: (quality) unm_t31227<t31227> (TU) ZDB-PUB-060606-1
- unm_t31225: (quality) unm_t31225<t31225> (TU) ZDB-PUB-060606-1
- unm_t31508: (quality) unm_t31508<t31508> (TU) ZDB-PUB-060606-1
- unm_t31282: (quality) unm_t31282<t31282> (TU) ZDB-PUB-060606-1
- unm_t31317: (quality) unm_t31317<t31317> (TU) ZDB-PUB-060606-1
- unm_t31218: (quality) unm_t31218<t31218> (TU) ZDB-PUB-060606-1
- unm_t31209: (quality) unm_t31209<t31209> (TU) ZDB-PUB-060606-1
- unm_t31401: (quality) unm_t31401<t31401> (TU) ZDB-PUB-060606-1
- unm_t31402: (quality) unm_t31402<t31402> (TU) ZDB-PUB-060606-1
- unm_t31220: (quality) unm_t31220<t31220> (TU) ZDB-PUB-060606-1
- pcdh15a (protocadherin-related 15a): (disrupted) pcdh15a<th263b/th263b> ZDB-PUB-210216-10
- unm_t31260: (quality) unm_t31260<t31260> (TU) ZDB-PUB-060606-1
- unm_t31267: (quality) unm_t31267<t31267> (TU) ZDB-PUB-060606-1
- unm_t31430: (quality) unm_t31430<t31430> (TU) ZDB-PUB-060606-1
- unm_t31407: (quality) unm_t31407<t31407> (TU) ZDB-PUB-060606-1
- unm_t31324: (quality) unm_t31324<t31324> (TU) ZDB-PUB-060606-1
- unm_t31226: (quality) unm_t31226<t31226> (TU) ZDB-PUB-060606-1
- robo3 (roundabout, axon guidance receptor, homolog 3 (Drosophila)): (disrupted) robo3<tx209/tx209>; j1229aGt ZDB-PUB-090616-24; (disrupted) robo3<tw204/tw204>; j1229aGt ZDB-PUB-090616-24
- unm_t31480: (quality) unm_t31480<t31480> (TU) ZDB-PUB-060606-1
- unm_t31230: (quality) unm_t31230<t31230> (TU) ZDB-PUB-060606-1
- unm_t31405: (quality) unm_t31405<t31405> (TU) ZDB-PUB-060606-1

Further genes annotated to more specific terms (62):
adcy1b, wars1, cnnm2a, tmc2b, tou, pigu, shox2, stac3, ush2a, slc8a4a, glra4a, ap2s1, chm, dhx37, tmc2a, nptx2a, prkcg, kcnma1b, ndrg2, piezo2b, glra3, tomt, oxr1b, bias, pks1,
celsr1a, ap1b1, fash, cdh23, dcc, ctbp2l, atp2a1, scn8aa, cog4, atp1a2a, ildr1b, usp48, cacna2d3, ccdc78, stx4, gne, indc, ctbp2a, casr, myrf, myo7aa, mbnl2, lrsp, nsfa, bltn,
prca, snoo, glra1, glrbb, kcnma1a, nherf1a, orai1b, pigk, unm_p34thbd, glrx2, cnnm2b, dusp14

Phenotype: response to mechanical stimulus
Any process that results in a change in state or activity of a cell or an organism (in terms of movement, secretion, enzyme production, gene expression, etc.) as a result of a mechanical stimulus.
Identifier: GO:0009612
Synonyms: mechanical stimulus response
Parent terms: is a response to external stimulus; is a response to abiotic stimulus
Child terms with annotated genes: mechanosensory behavior (34); thigmotropism (2); response to auditory stimulus (36); response to muscle stretch (1); detection of mechanical stimulus (13); cellular response to mechanical stimulus (1)
